# Neurotrophin signaling pathway (part 2 of 2)

Organism: Homo sapiens
Source: miEAA, KEGG mature

microRNAs, continued:
hsa-miR-4718, hsa-miR-4719, hsa-miR-4720-3p, hsa-miR-4720-5p, hsa-miR-4721, hsa-miR-4722-3p, hsa-miR-4722-5p, hsa-miR-4723-3p, hsa-miR-4723-5p, hsa-miR-4724-3p, hsa-miR-4724-5p, hsa-miR-4725-3p, hsa-miR-4725-5p, hsa-miR-4726-3p, hsa-miR-4726-5p, hsa-miR-4728-3p, hsa-miR-4728-5p, hsa-miR-4729, hsa-miR-4731-3p, hsa-miR-4731-5p, hsa-miR-4732-5p, hsa-miR-4733-3p, hsa-miR-4733-5p, hsa-miR-4735-3p, hsa-miR-4735-5p,
hsa-miR-4736, hsa-miR-4739, hsa-miR-4741, hsa-miR-4742-3p, hsa-miR-4744, hsa-miR-4745-3p, hsa-miR-4746-5p, hsa-miR-4747-5p, hsa-miR-4748, hsa-miR-4749-5p, hsa-miR-4750-3p, hsa-miR-4753-3p, hsa-miR-4753-5p, hsa-miR-4754, hsa-miR-4755-3p, hsa-miR-4755-5p, hsa-miR-4756-3p, hsa-miR-4756-5p, hsa-miR-4757-3p, hsa-miR-4757-5p, hsa-miR-4760-3p, hsa-miR-4761-3p, hsa-miR-4761-5p, hsa-miR-4762-3p, hsa-miR-4762-5p,
hsa-miR-4763-3p, hsa-miR-4763-5p, hsa-miR-4764-3p, hsa-miR-4765, hsa-miR-4768-3p, hsa-miR-4769-3p, hsa-miR-4769-5p, hsa-miR-4770, hsa-miR-4771, hsa-miR-4772-3p, hsa-miR-4773, hsa-miR-4774-3p, hsa-miR-4774-5p, hsa-miR-4775, hsa-miR-4776-3p, hsa-miR-4777-3p, hsa-miR-4777-5p, hsa-miR-4778-3p, hsa-miR-4778-5p, hsa-miR-4779, hsa-miR-4780, hsa-miR-4781-3p, hsa-miR-4781-5p, hsa-miR-4783-3p, hsa-miR-4783-5p,
hsa-miR-4784, hsa-miR-4786-3p, hsa-miR-4786-5p, hsa-miR-4787-5p, hsa-miR-4789-3p, hsa-miR-4789-5p, hsa-miR-4790-3p, hsa-miR-4793-3p, hsa-miR-4793-5p, hsa-miR-4795-3p, hsa-miR-4795-5p, hsa-miR-4796-3p, hsa-miR-4796-5p, hsa-miR-4797-3p, hsa-miR-4797-5p, hsa-miR-4799-3p, hsa-miR-4799-5p, hsa-miR-4801, hsa-miR-4802-3p, hsa-miR-4803, hsa-miR-4804-3p, hsa-miR-483-3p, hsa-miR-483-5p, hsa-miR-484, hsa-miR-485-3p,
hsa-miR-485-5p, hsa-miR-486-3p, hsa-miR-486-5p, hsa-miR-487a-3p, hsa-miR-487b-3p, hsa-miR-489-3p, hsa-miR-490-3p, hsa-miR-490-5p, hsa-miR-491-5p, hsa-miR-492, hsa-miR-493-3p, hsa-miR-493-5p, hsa-miR-494-3p, hsa-miR-495-3p, hsa-miR-495-5p, hsa-miR-496, hsa-miR-497-3p, hsa-miR-497-5p, hsa-miR-498-5p, hsa-miR-4999-5p, hsa-miR-499a-3p, hsa-miR-499a-5p, hsa-miR-499b-3p, hsa-miR-5000-3p, hsa-miR-5000-5p,
hsa-miR-5001-5p, hsa-miR-5002-3p, hsa-miR-5002-5p, hsa-miR-5003-3p, hsa-miR-5003-5p, hsa-miR-5006-3p, hsa-miR-5006-5p, hsa-miR-5007-5p, hsa-miR-5008-5p, hsa-miR-500a-3p, hsa-miR-501-3p, hsa-miR-501-5p, hsa-miR-5010-3p, hsa-miR-5010-5p, hsa-miR-5011-5p, hsa-miR-502-3p, hsa-miR-502-5p, hsa-miR-503-5p, hsa-miR-504-3p, hsa-miR-504-5p, hsa-miR-505-5p, hsa-miR-506-5p, hsa-miR-507, hsa-miR-508-3p, hsa-miR-508-5p,
hsa-miR-5087, hsa-miR-5088-3p, hsa-miR-5088-5p, hsa-miR-5089-3p, hsa-miR-5089-5p, hsa-miR-509-3-5p, hsa-miR-509-3p, hsa-miR-509-5p, hsa-miR-510-3p, hsa-miR-510-5p, hsa-miR-511-3p, hsa-miR-512-3p, hsa-miR-512-5p, hsa-miR-513a-3p, hsa-miR-513a-5p, hsa-miR-513b-3p, hsa-miR-513b-5p, hsa-miR-513c-3p, hsa-miR-514a-5p, hsa-miR-516b-5p, hsa-miR-5186, hsa-miR-5187-3p, hsa-miR-5187-5p, hsa-miR-5189-3p, hsa-miR-5189-5p,
hsa-miR-518a-3p, hsa-miR-518a-5p, hsa-miR-518b, hsa-miR-518c-3p, hsa-miR-518c-5p, hsa-miR-518d-3p, hsa-miR-518d-5p, hsa-miR-518e-5p, hsa-miR-518f-3p, hsa-miR-518f-5p, hsa-miR-5190, hsa-miR-5191, hsa-miR-5192, hsa-miR-5193, hsa-miR-5194, hsa-miR-5195-3p, hsa-miR-5195-5p, hsa-miR-5196-3p, hsa-miR-5196-5p, hsa-miR-5197-3p, hsa-miR-5197-5p, hsa-miR-519a-3p, hsa-miR-519a-5p, hsa-miR-519b-3p, hsa-miR-519b-5p,
hsa-miR-519c-3p, hsa-miR-519c-5p, hsa-miR-519d-3p, hsa-miR-520a-3p, hsa-miR-520a-5p, hsa-miR-520b-3p, hsa-miR-520c-3p, hsa-miR-520c-5p, hsa-miR-520d-3p, hsa-miR-520e-3p, hsa-miR-520f-3p, hsa-miR-520f-5p, hsa-miR-520g-3p, hsa-miR-520g-5p, hsa-miR-520h, hsa-miR-522-3p, hsa-miR-522-5p, hsa-miR-523-5p, hsa-miR-525-5p, hsa-miR-526a-5p, hsa-miR-526b-3p, hsa-miR-526b-5p, hsa-miR-527, hsa-miR-532-3p, hsa-miR-539-3p,
hsa-miR-539-5p, hsa-miR-541-3p, hsa-miR-541-5p, hsa-miR-542-3p, hsa-miR-543, hsa-miR-544b, hsa-miR-545-3p, hsa-miR-548a-3p, hsa-miR-548a-5p, hsa-miR-548aa, hsa-miR-548ab, hsa-miR-548ac, hsa-miR-548ad-5p, hsa-miR-548ae-3p, hsa-miR-548ae-5p, hsa-miR-548ag, hsa-miR-548ah-3p, hsa-miR-548ah-5p, hsa-miR-548ai, hsa-miR-548aj-3p, hsa-miR-548aj-5p, hsa-miR-548ak, hsa-miR-548am-3p, hsa-miR-548am-5p, hsa-miR-548an,
hsa-miR-548ap-3p, hsa-miR-548ap-5p, hsa-miR-548aq-3p, hsa-miR-548aq-5p, hsa-miR-548ar-3p, hsa-miR-548ar-5p, hsa-miR-548as-5p, hsa-miR-548at-5p, hsa-miR-548au-5p, hsa-miR-548av-3p, hsa-miR-548av-5p, hsa-miR-548aw, hsa-miR-548ay-5p, hsa-miR-548az-3p, hsa-miR-548az-5p, hsa-miR-548b-3p, hsa-miR-548b-5p, hsa-miR-548ba, hsa-miR-548bb-3p, hsa-miR-548bb-5p, hsa-miR-548c-3p, hsa-miR-548c-5p, hsa-miR-548d-3p, hsa-miR-548d-5p, hsa-miR-548e-3p,
hsa-miR-548e-5p, hsa-miR-548f-3p, hsa-miR-548f-5p, hsa-miR-548g-5p, hsa-miR-548h-3p, hsa-miR-548h-5p, hsa-miR-548i, hsa-miR-548j-3p, hsa-miR-548j-5p, hsa-miR-548k, hsa-miR-548l, hsa-miR-548m, hsa-miR-548n, hsa-miR-548o-5p, hsa-miR-548p, hsa-miR-548s, hsa-miR-548t-3p, hsa-miR-548t-5p, hsa-miR-548u, hsa-miR-548w, hsa-miR-548x-3p, hsa-miR-548x-5p, hsa-miR-548y, hsa-miR-548z, hsa-miR-550a-3p,
hsa-miR-550b-2-5p, hsa-miR-550b-3p, hsa-miR-551b-5p, hsa-miR-552-3p, hsa-miR-552-5p, hsa-miR-557, hsa-miR-5571-5p, hsa-miR-5572, hsa-miR-5579-3p, hsa-miR-558, hsa-miR-5580-3p, hsa-miR-5581-3p, hsa-miR-5581-5p, hsa-miR-5582-3p, hsa-miR-5582-5p, hsa-miR-5583-3p, hsa-miR-5584-3p, hsa-miR-5584-5p, hsa-miR-5585-3p, hsa-miR-5586-3p, hsa-miR-5587-3p, hsa-miR-5587-5p, hsa-miR-5588-5p, hsa-miR-5589-3p, hsa-miR-5589-5p,
hsa-miR-559, hsa-miR-5590-3p, hsa-miR-5590-5p, hsa-miR-5591-3p, hsa-miR-5591-5p, hsa-miR-561-3p, hsa-miR-561-5p, hsa-miR-562, hsa-miR-563, hsa-miR-564, hsa-miR-567, hsa-miR-5680, hsa-miR-5682, hsa-miR-5683, hsa-miR-5685, hsa-miR-569, hsa-miR-5690, hsa-miR-5691, hsa-miR-5692a, hsa-miR-5692b, hsa-miR-5692c, hsa-miR-5693, hsa-miR-5696, hsa-miR-5697, hsa-miR-5698,
hsa-miR-570-3p, hsa-miR-570-5p, hsa-miR-5700, hsa-miR-5702, hsa-miR-5703, hsa-miR-573, hsa-miR-574-3p, hsa-miR-574-5p, hsa-miR-575, hsa-miR-576-3p, hsa-miR-576-5p, hsa-miR-577, hsa-miR-5787, hsa-miR-579-3p, hsa-miR-580-3p, hsa-miR-580-5p, hsa-miR-581, hsa-miR-582-5p, hsa-miR-583, hsa-miR-584-5p, hsa-miR-585-3p, hsa-miR-585-5p, hsa-miR-586, hsa-miR-589-3p, hsa-miR-590-3p,
hsa-miR-590-5p, hsa-miR-591, hsa-miR-592, hsa-miR-595, hsa-miR-597-3p, hsa-miR-597-5p, hsa-miR-598-3p, hsa-miR-599, hsa-miR-603, hsa-miR-605-3p, hsa-miR-605-5p, hsa-miR-6069, hsa-miR-607, hsa-miR-6071, hsa-miR-6072, hsa-miR-6077, hsa-miR-6079, hsa-miR-608, hsa-miR-6081, hsa-miR-6083, hsa-miR-6085, hsa-miR-6086, hsa-miR-6088, hsa-miR-6090, hsa-miR-612,
hsa-miR-6124, hsa-miR-6126, hsa-miR-6127, hsa-miR-6128, hsa-miR-6129, hsa-miR-613, hsa-miR-6130, hsa-miR-6132, hsa-miR-6133, hsa-miR-6134, hsa-miR-615-3p, hsa-miR-616-5p, hsa-miR-6165, hsa-miR-617, hsa-miR-618, hsa-miR-619-3p, hsa-miR-619-5p, hsa-miR-621, hsa-miR-622, hsa-miR-623, hsa-miR-624-3p, hsa-miR-624-5p, hsa-miR-625-3p, hsa-miR-625-5p, hsa-miR-627-3p,
hsa-miR-628-5p, hsa-miR-629-3p, hsa-miR-630, hsa-miR-632, hsa-miR-633, hsa-miR-634, hsa-miR-635, hsa-miR-636, hsa-miR-637, hsa-miR-638, hsa-miR-640, hsa-miR-641, hsa-miR-642a-3p, hsa-miR-642a-5p, hsa-miR-642b-3p, hsa-miR-642b-5p, hsa-miR-643, hsa-miR-646, hsa-miR-648, hsa-miR-6499-3p, hsa-miR-6499-5p, hsa-miR-650, hsa-miR-6500-3p, hsa-miR-6501-5p, hsa-miR-6502-5p,
hsa-miR-6503-3p, hsa-miR-6503-5p, hsa-miR-6504-3p, hsa-miR-6504-5p, hsa-miR-6505-5p, hsa-miR-6506-5p, hsa-miR-6507-3p, hsa-miR-6507-5p, hsa-miR-6508-3p, hsa-miR-6509-3p, hsa-miR-6509-5p, hsa-miR-651-3p, hsa-miR-6510-3p, hsa-miR-6510-5p, hsa-miR-6511a-5p, hsa-miR-6511b-5p, hsa-miR-6512-3p, hsa-miR-6513-3p, hsa-miR-6513-5p, hsa-miR-6514-5p, hsa-miR-6516-3p, hsa-miR-6516-5p, hsa-miR-652-3p, hsa-miR-653-5p, hsa-miR-654-3p,
hsa-miR-654-5p, hsa-miR-655-3p, hsa-miR-655-5p, hsa-miR-656-3p, hsa-miR-658, hsa-miR-660-3p, hsa-miR-661, hsa-miR-663a, hsa-miR-664a-3p, hsa-miR-664b-3p, hsa-miR-664b-5p, hsa-miR-665, hsa-miR-668-3p, hsa-miR-670-3p, hsa-miR-671-5p, hsa-miR-6715a-3p, hsa-miR-6716-5p, hsa-miR-6717-5p, hsa-miR-6720-5p, hsa-miR-6721-5p, hsa-miR-6722-3p, hsa-miR-6726-3p, hsa-miR-6726-5p, hsa-miR-6727-3p, hsa-miR-6728-3p,
hsa-miR-6728-5p, hsa-miR-6729-3p, hsa-miR-6729-5p, hsa-miR-6731-5p, hsa-miR-6732-3p, hsa-miR-6732-5p, hsa-miR-6733-3p, hsa-miR-6733-5p, hsa-miR-6734-3p, hsa-miR-6734-5p, hsa-miR-6736-3p, hsa-miR-6736-5p, hsa-miR-6737-5p, hsa-miR-6738-5p, hsa-miR-6739-3p, hsa-miR-6739-5p, hsa-miR-6741-3p, hsa-miR-6742-3p, hsa-miR-6743-5p, hsa-miR-6744-3p, hsa-miR-6744-5p, hsa-miR-6745, hsa-miR-6746-5p, hsa-miR-6747-3p, hsa-miR-6747-5p,
hsa-miR-6748-5p, hsa-miR-6749-3p, hsa-miR-6750-5p, hsa-miR-6751-5p, hsa-miR-6752-5p, hsa-miR-6753-3p, hsa-miR-6754-3p, hsa-miR-6754-5p, hsa-miR-6756-5p, hsa-miR-6757-3p, hsa-miR-6757-5p, hsa-miR-6758-5p, hsa-miR-6759-3p, hsa-miR-6760-3p, hsa-miR-6760-5p, hsa-miR-6761-5p, hsa-miR-6762-5p, hsa-miR-6763-5p, hsa-miR-6764-3p, hsa-miR-6764-5p, hsa-miR-6765-3p, hsa-miR-6765-5p, hsa-miR-6766-5p, hsa-miR-6768-3p, hsa-miR-6768-5p,
hsa-miR-6769a-5p, hsa-miR-6769b-3p, hsa-miR-6769b-5p, hsa-miR-6770-3p, hsa-miR-6770-5p, hsa-miR-6771-3p, hsa-miR-6771-5p, hsa-miR-6772-3p, hsa-miR-6773-3p, hsa-miR-6774-5p, hsa-miR-6776-5p, hsa-miR-6777-3p, hsa-miR-6777-5p, hsa-miR-6778-3p, hsa-miR-6778-5p, hsa-miR-6779-5p, hsa-miR-6780a-3p, hsa-miR-6780a-5p, hsa-miR-6780b-5p, hsa-miR-6781-3p, hsa-miR-6782-5p, hsa-miR-6783-3p, hsa-miR-6783-5p, hsa-miR-6785-5p, hsa-miR-6786-3p,
hsa-miR-6786-5p, hsa-miR-6787-3p, hsa-miR-6787-5p, hsa-miR-6788-5p, hsa-miR-6789-3p, hsa-miR-6789-5p, hsa-miR-6790-3p, hsa-miR-6791-3p, hsa-miR-6791-5p, hsa-miR-6792-3p, hsa-miR-6792-5p, hsa-miR-6793-3p, hsa-miR-6794-5p, hsa-miR-6795-5p, hsa-miR-6797-5p, hsa-miR-6798-5p, hsa-miR-6799-5p, hsa-miR-6800-3p, hsa-miR-6801-5p, hsa-miR-6802-5p, hsa-miR-6803-5p, hsa-miR-6804-5p, hsa-miR-6805-3p, hsa-miR-6805-5p, hsa-miR-6806-5p,
hsa-miR-6807-3p, hsa-miR-6807-5p, hsa-miR-6808-3p, hsa-miR-6808-5p, hsa-miR-6809-3p, hsa-miR-6809-5p, hsa-miR-6810-5p, hsa-miR-6811-5p, hsa-miR-6812-3p, hsa-miR-6812-5p, hsa-miR-6813-5p, hsa-miR-6814-5p, hsa-miR-6815-5p, hsa-miR-6816-3p, hsa-miR-6817-3p, hsa-miR-6817-5p, hsa-miR-6818-5p, hsa-miR-6819-5p, hsa-miR-6820-3p, hsa-miR-6820-5p, hsa-miR-6821-3p, hsa-miR-6822-5p, hsa-miR-6824-3p, hsa-miR-6825-5p, hsa-miR-6826-3p,
hsa-miR-6826-5p, hsa-miR-6827-3p, hsa-miR-6827-5p, hsa-miR-6828-3p, hsa-miR-6828-5p, hsa-miR-6829-3p, hsa-miR-6829-5p, hsa-miR-6830-5p, hsa-miR-6831-3p, hsa-miR-6831-5p, hsa-miR-6832-3p, hsa-miR-6832-5p, hsa-miR-6833-5p, hsa-miR-6834-5p, hsa-miR-6835-3p, hsa-miR-6835-5p, hsa-miR-6836-3p, hsa-miR-6836-5p, hsa-miR-6837-3p, hsa-miR-6838-3p, hsa-miR-6838-5p, hsa-miR-6840-3p, hsa-miR-6841-3p, hsa-miR-6842-3p, hsa-miR-6842-5p,
hsa-miR-6844, hsa-miR-6845-3p, hsa-miR-6845-5p, hsa-miR-6846-3p, hsa-miR-6846-5p, hsa-miR-6847-3p, hsa-miR-6847-5p, hsa-miR-6848-5p, hsa-miR-6849-3p, hsa-miR-6851-5p, hsa-miR-6852-3p, hsa-miR-6852-5p, hsa-miR-6853-5p, hsa-miR-6855-5p, hsa-miR-6856-3p, hsa-miR-6856-5p, hsa-miR-6857-5p, hsa-miR-6858-3p, hsa-miR-6858-5p, hsa-miR-6859-3p, hsa-miR-6859-5p, hsa-miR-6860, hsa-miR-6862-5p, hsa-miR-6864-3p, hsa-miR-6864-5p,
hsa-miR-6865-5p, hsa-miR-6866-3p, hsa-miR-6866-5p, hsa-miR-6867-3p, hsa-miR-6867-5p, hsa-miR-6868-3p, hsa-miR-6868-5p, hsa-miR-6869-5p, hsa-miR-6870-3p, hsa-miR-6870-5p, hsa-miR-6871-3p, hsa-miR-6872-3p, hsa-miR-6873-3p, hsa-miR-6873-5p, hsa-miR-6875-3p, hsa-miR-6875-5p, hsa-miR-6876-5p, hsa-miR-6877-5p, hsa-miR-6878-5p, hsa-miR-6880-5p, hsa-miR-6881-3p, hsa-miR-6881-5p, hsa-miR-6882-3p, hsa-miR-6882-5p, hsa-miR-6883-3p,
hsa-miR-6883-5p, hsa-miR-6884-3p, hsa-miR-6884-5p, hsa-miR-6885-3p, hsa-miR-6885-5p, hsa-miR-6887-3p, hsa-miR-6887-5p, hsa-miR-6888-5p, hsa-miR-6890-3p, hsa-miR-6890-5p, hsa-miR-6891-3p, hsa-miR-6891-5p, hsa-miR-6892-3p, hsa-miR-6893-3p, hsa-miR-6893-5p, hsa-miR-6894-3p, hsa-miR-6894-5p, hsa-miR-7-1-3p, hsa-miR-7-2-3p, hsa-miR-7-5p, hsa-miR-708-3p, hsa-miR-708-5p, hsa-miR-7106-5p, hsa-miR-7107-3p, hsa-miR-7107-5p,
hsa-miR-7109-3p, hsa-miR-7109-5p, hsa-miR-7110-3p, hsa-miR-7110-5p, hsa-miR-7111-3p, hsa-miR-7111-5p, hsa-miR-7112-3p, hsa-miR-7112-5p, hsa-miR-7113-3p, hsa-miR-7113-5p, hsa-miR-7114-3p, hsa-miR-7114-5p, hsa-miR-7150, hsa-miR-7151-3p, hsa-miR-7152-3p, hsa-miR-7152-5p, hsa-miR-7154-3p, hsa-miR-7154-5p, hsa-miR-7155-5p, hsa-miR-7156-3p, hsa-miR-7157-5p, hsa-miR-7158-3p, hsa-miR-7159-3p, hsa-miR-7160-5p, hsa-miR-7161-5p,
hsa-miR-7162-3p, hsa-miR-744-3p, hsa-miR-744-5p, hsa-miR-7515, hsa-miR-758-3p, hsa-miR-759, hsa-miR-760, hsa-miR-761, hsa-miR-762, hsa-miR-764, hsa-miR-765, hsa-miR-766-3p, hsa-miR-766-5p, hsa-miR-767-5p, hsa-miR-769-3p, hsa-miR-769-5p, hsa-miR-770-5p, hsa-miR-7703, hsa-miR-7843-3p, hsa-miR-7845-5p, hsa-miR-7847-3p, hsa-miR-7849-3p, hsa-miR-7851-3p, hsa-miR-7853-5p, hsa-miR-7854-3p,
hsa-miR-7856-5p, hsa-miR-7973, hsa-miR-7974, hsa-miR-7977, hsa-miR-8053, hsa-miR-8054, hsa-miR-8055, hsa-miR-8059, hsa-miR-8060, hsa-miR-8062, hsa-miR-8064, hsa-miR-8065, hsa-miR-8068, hsa-miR-8071, hsa-miR-8073, hsa-miR-8077, hsa-miR-8080, hsa-miR-8082, hsa-miR-8084, hsa-miR-8085, hsa-miR-8485, hsa-miR-873-3p, hsa-miR-873-5p, hsa-miR-875-3p, hsa-miR-876-3p,
hsa-miR-876-5p, hsa-miR-877-3p, hsa-miR-877-5p, hsa-miR-885-5p, hsa-miR-887-5p, hsa-miR-888-5p, hsa-miR-889-3p, hsa-miR-889-5p, hsa-miR-890, hsa-miR-891a-3p, hsa-miR-891a-5p, hsa-miR-891b, hsa-miR-892b, hsa-miR-892c-3p, hsa-miR-9-3p, hsa-miR-9-5p, hsa-miR-920, hsa-miR-922, hsa-miR-924, hsa-miR-92a-1-5p, hsa-miR-92a-2-5p, hsa-miR-92a-3p, hsa-miR-92b-3p, hsa-miR-92b-5p, hsa-miR-93-3p,
hsa-miR-93-5p, hsa-miR-935, hsa-miR-937-5p, hsa-miR-939-3p, hsa-miR-939-5p, hsa-miR-940, hsa-miR-942-5p, hsa-miR-943, hsa-miR-944, hsa-miR-95-5p, hsa-miR-9500, hsa-miR-96-3p, hsa-miR-96-5p, hsa-miR-98-3p, hsa-miR-98-5p, hsa-miR-99a-5p, hsa-miR-99b-3p
